# intracranial hemorrhage

Organism: Homo sapiens
Source: Harmonizome dataset HPO Gene-Disease Associations
Set type: phenotype
Association: gene-phenotype associations by mapping disease genes to disease phenotypes
Measurement: association by data aggregation

Hemorrhage occurring within the skull. (Human Phenotype Ontology, HP_0002170)

Genes (42):
- ITGB3 (integrin subunit beta 3)
- GCDH (glutaryl-CoA dehydrogenase)
- DOCK8 (dedicator of cytokinesis 8)
- APP (amyloid beta precursor protein)
- ADA2 (adenosine deaminase 2)
- SH2B3 (SH2B adaptor protein 3)
- IVD (isovaleryl-CoA dehydrogenase)
- GATA2 (GATA binding protein 2)
- ENG (endoglin)
- ACVRL1 (activin A receptor like type 1)
- F7 (coagulation factor VII)
- GNAQ (G protein subunit alpha q)
- CBS (cystathionine beta-synthase)
- WIPF1 (WAS/WASL interacting protein family member 1)
- FGB (fibrinogen beta chain)
- ITGA2B (integrin subunit alpha 2b)
- ALPL (alkaline phosphatase, biomineralization associated)
- SDHB (succinate dehydrogenase complex iron sulfur subunit B)
- NOTCH3 (notch receptor 3)
- PCCB (propionyl-CoA carboxylase subunit beta)
- PCCA (propionyl-CoA carboxylase subunit alpha)
- ATP7A (ATPase copper transporting alpha)
- SDHD (succinate dehydrogenase complex subunit D)
- F10 (coagulation factor X)
- F13A1 (coagulation factor XIII A chain)
- WAS (WASP actin nucleation promoting factor)
- CPT2 (carnitine palmitoyltransferase 2)
- MMUT (methylmalonyl-CoA mutase)
- CST3 (cystatin C)
- PDCD10 (programmed cell death 10)
- COL4A2 (collagen type IV alpha 2 chain)
- FGG (fibrinogen gamma chain)
- KRIT1 (KRIT1 ankyrin repeat containing)
- FN1 (fibronectin 1)
- PTEN (phosphatase and tensin homolog)
- ABCC6 (ATP binding cassette subfamily C member 6)
- FGA (fibrinogen alpha chain)
- GBA1 (glucosylceramidase beta 1)
- JAK2 (Janus kinase 2)
- RET (ret proto-oncogene)
- KIF1B (kinesin family member 1B)
- VHL (von Hippel-Lindau tumor suppressor)

Link: http://compbio.charite.de/hpoweb/showterm?id=HP:0002170
